# Chronic Rhinitis

Organism: Homo sapiens
Source: Harmonizome dataset DisGeNET Gene-Disease Associations
Set type: disease
Association: gene-disease associations curated from genetic association studies
Measurement: genetic association by data aggregation from genome-wide association and other genetic association studies

A rhinitis which is persistent and long-lasting. It may occur with diseases such as syphilis, tuberculosis, rhinoscleroma, rhinosporidiosis, leishmaniasis, blastomycosis, histoplasmosis, and leprosy, all of which are characterized by the formation of inflamed lesions (granulomas) and the destruction of soft tissue, cartilage, and bone. Chronic rhinitis causes nasal obstruction, pus-filled discharge from the nose, and frequent bleeding. (Human Disease Ontology, DOID_8252)

Genes (15):
- CLCN7 (Cl-/H+ antiporter 7)
- DNAAF19 (dynein axonemal assembly factor 19)
- DNAH1 (dynein axonemal heavy chain 1)
- DNAI1 (dynein axonemal intermediate chain 1)
- DNAI2 (dynein axonemal intermediate chain 2)
- DNAL1 (dynein axonemal light chain 1)
- DRC4 (dynein regulatory complex subunit 4)
- ODAD4 (outer dynein arm docking complex subunit 4)
- RSPH4A (radial spoke head component 4A)
- RSPH9 (radial spoke head component 9)
- SLC29A3 (solute carrier family 29 member 3)
- SNX10 (sorting nexin 10)
- TCIRG1 (T cell immune regulator 1, ATPase H+ transporting V0 subunit a3)
- TNFSF11 (TNF superfamily member 11)
- ZBTB7A (zinc finger and BTB domain containing 7A)

Link: https://www.disgenet.org/browser/0/1/0/C0008711
